Organism: Caenorhabditis elegans
Source: WormEnrichr library Gene Interaction Hubs BioGRID 2018
Set type: interaction partners of the named gene

Genes (12):
sos-1, efl-1, sem-5, sel-12, let-756, glp-1, pry-1, let-60, lin-35, ced-10, vab-1, let-23

Gene set: lin-40
